Organism: Homo sapiens
Source: Enrichr library Metabolomics Workbench Metabolites 2022
Set type: enzymes and proteins linked to a metabolite
Resource: https://www.metabolomicsworkbench.org/

Genes (12):
- ADCY10 (adenylate cyclase 10)
- ADCY2 (adenylate cyclase 2)
- ADCY3 (adenylate cyclase 3)
- ADCY4 (adenylate cyclase 4)
- ADCY5 (adenylate cyclase 5)
- ADCY6 (adenylate cyclase 6)
- ADCY7 (adenylate cyclase 7)
- ADCY8 (adenylate cyclase 8)
- ADCY9 (adenylate cyclase 9)
- GUCY1A2 (guanylate cyclase 1 soluble subunit alpha 2)
- GUCY2D (guanylate cyclase 2D, retinal)
- GUCY2F (guanylate cyclase 2F, retinal)

Gene set: 3',5' Cyclic GMP
